nuclear pore localization
Sus scrofa, Gene Ontology annotations

Any process in which nuclear pores are transported to, or maintained in, a specific location.

Identifier: GO:0051664
Synonyms: establishment and maintenance of nuclear pore localization; nuclear pore localisation
Parent terms: is a nucleus organization; is a protein-containing complex localization; is a localization within membrane
Aspect: biological process
Evidence codes: IBA biological aspect of ancestor; IEA electronic annotation

Genes annotated directly (4):
- FXR1 (FMR1 autosomal homolog 1): involved in, IEA
- LMNA (lamin A/C): involved in, IBA
- LMNB1 (lamin B1): involved in, IBA
- NDC1 (NDC1 transmembrane nucleoporin): involved in, IEA
